microRNA set: IgG receptor activity (GO:0019770)
Species: Mus musculus
Database: miEAA, GO Annotations indirect mature

microRNAs (1):
mmu-miR-127-3p
